# ubiquitin-dependent protein catabolic process via the multivesicular body sorting pathway

Organism: Schizosaccharomyces pombe
Source: Gene Ontology annotations
Aspect: biological process
Evidence codes: IBA biological aspect of ancestor; IC inferred by curator; IEA electronic annotation; ISO sequence orthology; NAS non-traceable author statement

The chemical reactions and pathways resulting in the breakdown of a protein or peptide covalently tagged with ubiquitin, via the multivesicular body (MVB) sorting pathway; ubiquitin-tagged proteins are sorted into MVBs, and delivered to a lysosome/vacuole for degradation.

Genes annotated directly (6):
- did2 (ESCRT III complex subunit Did2): involved in, IC
- dsc1 (ubiquitin-protein ligase E3): involved in, ISO
- hse1 (ESCRT-0 subunit protein HSE1): involved in, NAS PMID:17951524
- sst4 (ESCRT 0 complex subunit sst4): involved in, NAS PMID:17951524
- ubp2 (ubiquitin hydrolase Ubp2): involved in, ISO
- vps4 (AAA family ATPase Vps4): involved in, IBA

Genes annotated directly: involved in, IEA (4):
vps28, sst6, dot2, vps36

Complexes and other annotated entities (1):
- ESCRT-0 complex: involved in, NAS PMID:17951524

Further genes annotated to more specific terms (10):
bro1, did4, ear1, ist1, sst2, tre1, vps20, vps24, vps25, vps32

Identifier: GO:0043162
Synonyms: ubiquitin-dependent protein breakdown via the multivesicular body pathway; ubiquitin-dependent protein catabolic process via the MVB pathway; ubiquitin-dependent protein catabolism via the MVB pathway; ubiquitin-dependent protein degradation via the multivesicular body pathway
Parent terms: is a ubiquitin-dependent protein catabolic process
Child terms with annotated genes: protein transport to vacuole involved in ubiquitin-dependent protein catabolic process via the multivesicular body sorting pathway (17)
